Organism: Homo sapiens
Source: Harmonizome dataset GeneRIF Biological Term Annotations
Set type: biological term
Association: gene-biological term associations from literature-supported statements describing functions of genes
Measurement: association by literature curation

Genes (289):
ABCB1, ABL1, ADGRE5, AICDA, AIRE, AKAP13, AKT1, ALOX5, AR, ATM, B2M, B3GAT1, BACH2, BAG1, BAK1, BAX, BCL10, BCL2, BCL2A1, BCL2L11, BCL7A, BCL9, BCR, BID, BIRC3,
BIRC5, BIRC7, BMI1, BRCA1, BRCA2, BTK, CARD10, CARD11, CASP8, CBL, CCL21, CCL22, CCL3, CCND2, CCNT1, CCR2, CCR4, CCR5, CCR7, CD14, CD27, CD274, CD34, CD3G, CD4,
CD5, CD68, CD69, CD8A, CD99, CDK9, CDKN1B, CDKN1C, CDKN2A, CEACAM1, CEBPA, CHD4, CIITA, CLU, CNN3, CNR2, CNTRL, CORT, CR1L, CRLF2, CTLA4, CTNNB1, CX3CR1, CXCL10, CXCL11,
CXCL12, CXCL13, CXCR3, CXCR4, CXCR5, CYP4F3, DDX3Y, DEFA1, DEFA3, DLL1, ECE1, ECE2, EIF4EBP1, ENO2, ENPP2, EWSR1, EZH2, FADD, FAS, FASLG, FGF2, FGFR1, FLI1, FLT1, FLT3,
FMNL1, FOXP1, G3BP1, GATA1, GATA2, GATA3, GFI1, GH1, GPR132, GRAP2, GSTM1, H4C16, HDAC1, HDAC2, HDAC6, HGF, HLA-E, HLA-G, HOXB4, HPSE, HRH4, HSPA1A, ICAM1, ICOS, IDH2,
IGH, IKBKB, IKZF1, IL10, IL13, IL16, IL1A, IL2, IL21, IL22, IL23A, IL25, IL27, IL2RA, IL2RG, IL33, IL6, IL7, IL9, IL9R, IRF4, ITGA4, ITGAE, ITGAL, ITGB1,
JAK1, JAK2, KDM4C, KDR, KISS1R, KLRB1, KLRK1, KMT2A, LCK, LDHA, LEF1, LTA, LTB, MADCAM1, MALT1, MAPK14, MAPK3, MCM3AP, MECP2, MIR125B1, MIR199B, MIR221, MIR223, MIR23A, MIR27A,
MLLT10, MLLT3, MME, MMP2, MMP7, MMP9, MPL, MTHFR, MYC, NAT2, NCR2, NF2, NFE2L2, NFKB1, NOD2, NOTCH1, NOX5, NPM1, NPR1, NR3C1, NRP1, NT5E, P2RX7, PAX5, PBX1,
PDCD1, PDE4B, PECAM1, PF4, PICALM, PIK3CA, PIK3R1, PLAT, PLAUR, PLD1, PLSCR1, PMAIP1, PML, POLR1H, PRDM1, PRDM16, PRKACB, PRMT5, PROCR, PROM1, PSEN2, PTEN, PTGDR2, PTGS2, PTK2,
PTPN2, PTPN22, PTPRC, PXN, REL, RELT, RFC1, ROR1, RUNX1, RUNX3, S1PR1, SERPINE1, SF3B1, SGMS1, SH2D2A, SLC16A1, SMAD4, SMPD2, SMPD3, SOX11, SPI1, SPP1, SRC, SRSF2, STAT4,
STAT5B, TAP2, TBX21, TCF3, TENM2, TGFB1, THBS1, TIMP2, TK1, TK2, TLE1, TLR2, TLR4, TLR7, TNF, TNFAIP3, TNFRSF13B, TNFRSF14, TNFRSF17, TNFRSF1A, TNFRSF8, TNFRSF9, TNFSF13, TNFSF13B, TNFSF14,
TNFSF15, TNFSF9, TOB2, TP53, TPT1, TRD, TRIM8, TSLP, U2AF1, UBE2C, UCHL1, VEGFD, VSTM1, VTCN1

Gene set: lymphoid
